Organism: Drosophila melanogaster
Source: Gene Ontology annotations
Aspect: molecular function
Evidence codes: IBA biological aspect of ancestor; IDA direct assay; IEA electronic annotation; IMP mutant phenotype

Genes annotated directly (1):
- Idh: enables, IDA; IMP PMID:28827794; IDA PMID:38739777; IEA; 1 more

GO term: isocitrate dehydrogenase (NADP+) activity
Catalysis of the reaction: isocitrate + NADP+ = 2-oxoglutarate + CO2 + NADPH.
Identifier: GO:0004450
Synonyms: isocitrate (NADP) dehydrogenase activity; isocitrate (nicotinamide adenine dinucleotide phosphate) dehydrogenase activity; isocitrate dehydrogenase (NADP) activity; isocitrate dehydrogenase (NADP-dependent) activity; isocitrate:NADP+ oxidoreductase (decarboxylating); NADP isocitric dehydrogenase activity
Parent terms: is a isocitrate dehydrogenase [NAD(P)+] activity
